# dilated cardiomyopathy 1II

Organism: Rattus norvegicus
Source: Rat Genome Database disease ontology annotations
Evidence codes: ISO sequence orthology

A dilated cardiomyopathy that has material basis in mutation in the CRYAB gene on chromosome 11q23.

Genes annotated directly (1):
- Cryab (crystallin, alpha B): ISO from OMIM; ISO from ClinVar PMID:14681890

Identifier: DOID:0110450
Synonyms: CMD1II
Parent terms: is a autosomal dominant disease; is a dilated cardiomyopathy
